microRNA set: negative regulation of phospholipase activity (GO:0010519)
Species: Homo sapiens
Database: miEAA, GO Annotations indirect mature

microRNAs (88):
- hsa-miR-1206
- hsa-miR-122b-3p
- hsa-miR-1271-5p
- hsa-miR-1281
- hsa-miR-1305
- hsa-miR-1343-3p
- hsa-miR-135b-3p
- hsa-miR-145-3p
- hsa-miR-17-3p
- hsa-miR-182-5p
- hsa-miR-183-5p
- hsa-miR-191-5p
- hsa-miR-21-3p
- hsa-miR-22-3p
- hsa-miR-23a-5p
- hsa-miR-23b-5p
- hsa-miR-3121-5p
- hsa-miR-3190-3p
- hsa-miR-3674
- hsa-miR-369-3p
- hsa-miR-374a-5p
- hsa-miR-374b-5p
- hsa-miR-421
- hsa-miR-4289
- hsa-miR-4302
- hsa-miR-4328
- hsa-miR-4418
- hsa-miR-4485-5p
- hsa-miR-4695-3p
- hsa-miR-4717-5p
- hsa-miR-4752
- hsa-miR-4772-3p
- hsa-miR-4802-3p
- hsa-miR-498-5p
- hsa-miR-505-3p
- hsa-miR-509-3-5p
- hsa-miR-509-5p
- hsa-miR-548a-5p
- hsa-miR-548ab
- hsa-miR-548ad-5p
- hsa-miR-548ae-5p
- hsa-miR-548ak
- hsa-miR-548am-5p
- hsa-miR-548ap-5p
- hsa-miR-548aq-5p
- hsa-miR-548ar-5p
- hsa-miR-548as-5p
- hsa-miR-548au-5p
- hsa-miR-548av-5p
- hsa-miR-548ay-5p
- hsa-miR-548b-5p
- hsa-miR-548bb-5p
- hsa-miR-548c-5p
- hsa-miR-548d-5p
- hsa-miR-548h-5p
- hsa-miR-548i
- hsa-miR-548j-5p
- hsa-miR-548k
- hsa-miR-548l
- hsa-miR-548o-5p
- hsa-miR-548w
- hsa-miR-548y
- hsa-miR-559
- hsa-miR-5692b
- hsa-miR-5692c
- hsa-miR-6077
- hsa-miR-633
- hsa-miR-644a
- hsa-miR-6516-3p
- hsa-miR-660-3p
- hsa-miR-670-3p
- hsa-miR-6717-5p
- hsa-miR-6736-3p
- hsa-miR-6742-3p
- hsa-miR-6783-3p
- hsa-miR-6791-3p
- hsa-miR-6829-3p
- hsa-miR-6833-5p
- hsa-miR-6852-5p
- hsa-miR-6890-3p
- hsa-miR-7-5p
- hsa-miR-7156-3p
- hsa-miR-7159-5p
- hsa-miR-7845-5p
- hsa-miR-8053
- hsa-miR-8054
- hsa-miR-939-3p
- hsa-miR-96-5p
